SUIT2 PANCREAS
Homo sapiens, Enrichr library Cancer Cell Line Encyclopedia

Set type: genes highly expressed in a cancer cell line relative to other lines
Resource: https://portals.broadinstitute.org/ccle/home

Genes (98):
- NPNT (nephronectin)
- LOC127841
- CMA1 (chymase 1)
- TEX13A (testis expressed 13A)
- PHLPP2 (PH domain and leucine rich repeat protein phosphatase 2)
- SLC15A1 (solute carrier family 15 member 1)
- TM4SF18 (transmembrane 4 L six family member 18)
- CFTR (CF transmembrane conductance regulator)
- MMP7 (matrix metallopeptidase 7)
- TAC4 (tachykinin precursor 4)
- MKRN7P (makorin ring finger protein 7, pseudogene)
- LOC100507332
- LGALS2 (galectin 2)
- CTTNBP2 (cortactin binding protein 2)
- GPR37L1 (G protein-coupled receptor 37 like 1)
- DSPP (dentin sialophosphoprotein)
- SERPINA6 (serpin family A member 6)
- TSPEAR-AS1 (TSPEAR antisense RNA 1)
- TNFSF15 (TNF superfamily member 15)
- WWTR1-AS1 (WWTR1 antisense RNA 1)
- GOT1L1 (glutamic-oxaloacetic transaminase 1 like 1)
- IL3 (interleukin 3)
- GLP1R (glucagon like peptide 1 receptor)
- LOC100128139
- ONECUT3 (one cut homeobox 3)
- LILRP2 (leukocyte immunoglobulin-like receptor pseudogene 2)
- SCT (secretin)
- R3HDML (R3H domain containing like)
- TM4SF20 (transmembrane 4 L six family member 20)
- PLA2R1 (phospholipase A2 receptor 1)
- DIO3 (iodothyronine deiodinase 3)
- TSFM (Ts translation elongation factor, mitochondrial)
- CCDC185 (coiled-coil domain containing 185)
- SPAG8 (sperm associated antigen 8)
- SNORA74A (small nucleolar RNA, H/ACA box 74A)
- FCGBP (Fc gamma binding protein)
- ROBO2 (roundabout guidance receptor 2)
- ANKAR (ankyrin and armadillo repeat containing)
- B3GALT5-AS1 (B3GALT5 antisense RNA 1)
- GCOM1 (GCOM1, MYZAP-POLR2M combined locus)
- C14orf180 (chromosome 14 open reading frame 180)
- CLDN2 (claudin 2)
- LOC100506553
- ENPP7 (ectonucleotide pyrophosphatase/phosphodiesterase 7)
- LOC100507419
- BRD7P3 (bromodomain containing 7 pseudogene 3)
- CYB5B (cytochrome b5 type B)
- GARIN4 (golgi associated RAB2 interactor family member 4)
- APRG1 (APRG1 tumor suppressor candidate)
- PATE1 (prostate and testis expressed 1)
- LOC100506790 (uncharacterized LOC100506790)
- KCNC3 (potassium voltage-gated channel subfamily C member 3)
- TINAG (tubulointerstitial nephritis antigen)
- CCL27 (C-C motif chemokine ligand 27)
- IL20RA (interleukin 20 receptor subunit alpha)
- HS3ST1 (heparan sulfate-glucosamine 3-sulfotransferase 1)
- HNF4A (hepatocyte nuclear factor 4 alpha)
- SRCIN1 (SRC kinase signaling inhibitor 1)
- SULT1C2 (sulfotransferase family 1C member 2)
- CYLC1 (cylicin 1)
- DIO3OS (DIO3 opposite strand upstream RNA)
- FGL1 (fibrinogen like 1)
- VNN1 (vanin 1)
- KIF20B (kinesin family member 20B)
- NHS (NHS actin remodeling regulator)
- FOXL2 (forkhead box L2)
- SPATA17 (spermatogenesis associated 17)
- LOC146336
- HSPA12A (heat shock protein family A (Hsp70) member 12A)
- PDHA2 (pyruvate dehydrogenase E1 subunit alpha 2)
- LCLAT1 (lysocardiolipin acyltransferase 1)
- CLRN3 (clarin 3)
- HSPB9 (heat shock protein family B (small) member 9)
- HMGCS2 (3-hydroxy-3-methylglutaryl-CoA synthase 2)
- HOXA13 (homeobox A13)
- POU3F4 (POU class 3 homeobox 4)
- SLC14A1 (solute carrier family 14 member 1 (Kidd blood group))
- NOXRED1 (NADP dependent oxidoreductase domain containing 1)
- HLA-DMB (major histocompatibility complex, class II, DM beta)
- LOC100130502
- NR5A2 (nuclear receptor subfamily 5 group A member 2)
- BANF2 (BANF family member 2)
- IGFBP1 (insulin like growth factor binding protein 1)
- HSD17B2 (hydroxysteroid 17-beta dehydrogenase 2)
- IGSF11-AS1 (IGSF11 antisense RNA 1)
- KLF17 (KLF transcription factor 17)
- EDAR (ectodysplasin A receptor)
- LOC100505978 (uncharacterized LOC100505978)
- MBD6 (methyl-CpG binding domain protein 6)
- H1-5 (H1.5 linker histone, cluster member)
- LILRA4 (leukocyte immunoglobulin like receptor A4)
- SLC38A11 (solute carrier family 38 member 11)
- ADH1C (alcohol dehydrogenase 1C (class I), gamma polypeptide)
- KIF5B (kinesin family member 5B)
- LMO4 (LIM domain only 4)
- MAGI1-IT1 (MAGI1 intronic transcript 1)
- LGALS4 (galectin 4)
- LOC100505838
